# gga-miR-1388b-3p

Organism: Gallus gallus
Source: miRDB v6.0
Method: targets predicted by MirTarget, scored from 50 to 100; a score above 80 is most likely real

Predicted targets, score 80 to 90 (75):
CEP97, GRIA4, OSTM1, CUX1, NHLRC1, ANK1, LOC100859645, PIKFYVE, HEBP2, CRTC1, RIT2, EPB41L4B, PLXDC2, SUPT20H, AP1AR, NDUFAF7, GAS1, JCAD, ARPC1A, BEND6, BEND4, ACADSB, PCDH10, PCNX1, KBTBD8,
ZNF507, ANKS1A, ZBTB18, KLHL36, EHF, GAB3, C10orf71, INTS6L, CIAPIN1, OLFML1, ZFC3H1, CREB5, DCAF4L2, OXSR1, SCUBE2, ITGA8, NEDD9, SFT2D2, GAS7, PDGFRA, PDPN, YRDC, ST6GALNAC1, RCBTB2, PIK3C3,
LOC771515, DERA, NKX3-2, MEOX1, CD8A, LSM11, IL1RAPL2, RAD54L, XKR4, ADNP, SCP2, KCNK16, AGPAT1, ENTPD3, DSG2, EDN3, GLIS3, KLHL1, WASF3L, FOXP1, APCDD1, CLOCK, C1orf21, CCDC53, SLK

Predicted targets, score 90 to 100 (19):
PLPPR5, MASP1, PPP3CB, NEIL3, ADH6, SYN3, KRAS, CDK3, KCNJ6, SEH1L, CETP, FUBP1, NAALADL2, BLCAP, SULF2, C6orf58, ZAR1, MDM2, SSBP2

Transcript models since retired from RefSeq, score 80 or more (45):
- XM_015276428
- XM_003642478
- XM_015289533
- XM_015295632
- XM_003641234
- XM_015277612
- XM_015296484
- XM_004947264
- XM_015284892
- XM_015278639
- XM_015293121
- XM_015295639
- XM_015284891
- XM_015291402
- XM_015296316
- XM_015295634
- XM_004942680
- XM_015288992
- XM_015289537
- XM_015289532
- XM_015281775
- XM_015293116
- XM_414420
- XM_015284911
- XM_015295215
- XM_015293118
- XM_015297580
- XM_015276421
- XM_015285642
- XM_004942677
- XM_015289203
- XM_004939433
- XM_015286421
- XM_015282345
- XM_004947050
- XM_004944270
- XM_015288991
- XM_004938271
- XM_015274891
- XM_421655
- XM_015289573
- XM_015295220
- XM_015296716
- XM_015288717
- XM_015295638
